# TNFRSF1B

Organism: Homo sapiens
Source: Harmonizome dataset Pathway Commons Protein-Protein Interactions
Set type: interacting protein
Association: protein-protein associations from low-throughput or high-throughput protein-protein interaction data
Measurement: association by data aggregation

tumor necrosis factor receptor superfamily, member 1B. The protein encoded by this gene is a member of the TNF-receptor superfamily. This protein and TNF-receptor 1 form a heterocomplex that mediates the recruitment of two anti-apoptotic proteins, c-IAP1 and c-IAP2, which possess E3 ubiquitin ligase activity. The function of IAPs in TNF-receptor signalling is unknown, however, c-IAP1 is thought to potentiate TNF-induced apoptosis by the ubiquitination and degradation of TNF-receptor-associated factor 2, which mediates anti-apoptotic signals. Knockout studies in mice also suggest a role of this protein in protecting neurons from apoptosis by stimulating antioxidative pathways. [provided by RefSeq, Jul 2008] (NCBI Entrez Gene Database, 7133)

Genes (120):
- ACTG1 (actin gamma 1)
- ADAM17 (ADAM metallopeptidase domain 17)
- AIFM1 (apoptosis inducing factor mitochondria associated 1)
- ASB3 (ankyrin repeat and SOCS box containing 3)
- ATAD3A (ATPase family AAA domain containing 3A)
- ATP1A1 (ATPase Na+/K+ transporting subunit alpha 1)
- ATP2A1 (ATPase sarcoplasmic/endoplasmic reticulum Ca2+ transporting 1)
- ATP2A2 (ATPase sarcoplasmic/endoplasmic reticulum Ca2+ transporting 2)
- ATP5F1A (ATP synthase F1 subunit alpha)
- BAG2 (BAG cochaperone 2)
- BMX (BMX non-receptor tyrosine kinase)
- C1QBP (complement C1q binding protein)
- CAD (carbamoyl-phosphate synthetase 2, aspartate transcarbamylase, and dihydroorotase)
- CALM1 (calmodulin 1)
- CAV1 (caveolin 1)
- CD14 (CD14 molecule)
- CDIPT (CDP-diacylglycerol--inositol 3-phosphatidyltransferase)
- CHUK (component of inhibitor of nuclear factor kappa B kinase complex)
- CLTC (clathrin heavy chain)
- COPB1 (coat protein complex I subunit beta 1)
- CSE1L (chromosome segregation 1 like)
- CSNK1A1 (casein kinase 1 alpha 1)
- DBT (dihydrolipoamide branched chain transacylase E2)
- DDB1 (damage specific DNA binding protein 1)
- DDOST (dolichyl-diphosphooligosaccharide--protein glycosyltransferase non-catalytic subunit)
- DNAJA1 (DnaJ heat shock protein family (Hsp40) member A1)
- DNAJA3 (DnaJ heat shock protein family (Hsp40) member A3)
- EEF1A2 (eukaryotic translation elongation factor 1 alpha 2)
- EHF (ETS homologous factor)
- EMC2 (ER membrane protein complex subunit 2)
- EPPK1 (epiplakin 1)
- FANCD2 (FA complementation group D2)
- FANCI (FA complementation group I)
- FLNA (filamin A)
- GAPDH (glyceraldehyde-3-phosphate dehydrogenase)
- GBF1 (golgi brefeldin A resistant guanine nucleotide exchange factor 1)
- GCN1 (GCN1 activator of EIF2AK4)
- GRN (granulin precursor)
- HACD3 (3-hydroxyacyl-CoA dehydratase 3)
- HAX1 (HCLS1 associated protein X-1)
- HEATR6 (HEAT repeat containing 6)
- HIVEP3 (HIVEP zinc finger 3)
- HNRNPC (heterogeneous nuclear ribonucleoprotein C)
- HNRNPU (heterogeneous nuclear ribonucleoprotein U)
- HSP90B1 (heat shock protein 90 beta family member 1)
- HSPA1L (heat shock protein family A (Hsp70) member 1 like)
- HSPA5 (heat shock protein family A (Hsp70) member 5)
- HSPA6 (heat shock protein family A (Hsp70) member 6)
- HSPA8 (heat shock protein family A (Hsp70) member 8)
- HSPA9 (heat shock protein family A (Hsp70) member 9)
- IPO7 (importin 7)
- IPO8 (importin 8)
- IRS4 (insulin receptor substrate 4)
- KCTD12 (potassium channel tetramerization domain containing 12)
- KPNB1 (karyopherin subunit beta 1)
- KRT18 (keratin 18)
- LTA (lymphotoxin alpha)
- MAD2L1 (mitotic arrest deficient 2 like 1)
- MAP3K14 (mitogen-activated protein kinase kinase kinase 14)
- MON2 (MON2 regulator of endosome-to-Golgi trafficking)
- MYH10 (myosin heavy chain 10)
- MYH9 (myosin heavy chain 9)
- MYLK2 (myosin light chain kinase 2)
- MYO6 (myosin VI)
- PFKP (phosphofructokinase, platelet)
- PHGDH (phosphoglycerate dehydrogenase)
- PKN1 (protein kinase N1)
- POTEKP (POTE ankyrin domain family member K, pseudogene)
- PRKDC (protein kinase, DNA-activated, catalytic subunit)
- RCN2 (reticulocalbin 2)
- RIPK1 (receptor interacting serine/threonine kinase 1)
- RPL23 (ribosomal protein L23)
- RPL38 (ribosomal protein L38)
- RPS14 (ribosomal protein S14)
- RPS16 (ribosomal protein S16)
- RPS18 (ribosomal protein S18)
- RPS27 (ribosomal protein S27)
- RPS27L (ribosomal protein S27 like)
- RPS3 (ribosomal protein S3)
- SEC61A1 (SEC61 translocon subunit alpha 1)
- SERPINB3 (serpin family B member 3)
- SLC1A3 (solute carrier family 1 member 3)
- SLC1A5 (solute carrier family 1 member 5)
- SLC25A1 (solute carrier family 25 member 1)
- SLC25A11 (solute carrier family 25 member 11)
- SLC25A3 (solute carrier family 25 member 3)
- SLC25A4 (solute carrier family 25 member 4)
- SLC25A5 (solute carrier family 25 member 5)
- SLC25A6 (solute carrier family 25 member 6)
- SMURF2 (SMAD specific E3 ubiquitin protein ligase 2)
- SSR4 (signal sequence receptor subunit 4)
- STAT1 (signal transducer and activator of transcription 1)
- TCP1 (t-complex 1)
- TDP2 (tyrosyl-DNA phosphodiesterase 2)
- TIMM50 (translocase of inner mitochondrial membrane 50)
- TNF (tumor necrosis factor)
- TNFRSF1A (TNF receptor superfamily member 1A)
- TRADD (TNFRSF1A associated via death domain)
- TRAF1 (TNF receptor associated factor 1)
- TRAF2 (TNF receptor associated factor 2)
- TRAF3 (TNF receptor associated factor 3)
- TRAF6 (TNF receptor associated factor 6)
- TRAIP (TRAF interacting protein)
- TRIM37 (tripartite motif containing 37)
- TRIP13 (thyroid hormone receptor interactor 13)
- TUBA3C (tubulin alpha 3c)
- TUBB (tubulin beta class I)
- TUBB2B (tubulin beta 2B class IIb)
- TUBB4A (tubulin beta 4A class IVa)
- TUFM (Tu translation elongation factor, mitochondrial)
- UBB (ubiquitin B)
- UBC (ubiquitin C)
- UBQLN1 (ubiquilin 1)
- VIM (vimentin)
- XPNPEP3 (X-prolyl aminopeptidase 3)
- XPO1 (exportin 1)
- XPO5 (exportin 5)
- XPOT (exportin for tRNA)
- ZNF420 (zinc finger protein 420)
- ZNG1B (Zn regulated GTPase metalloprotein activator 1B)

Link: http://www.ncbi.nlm.nih.gov/gene/7133
